Organism: Gallus gallus
Source: Gene Ontology annotations
Aspect: molecular function
Evidence codes: IEA electronic annotation

Genes annotated directly (1):
- ADCY7: enables, IEA

GO term: diadenylate cyclase activity
Catalysis of the reaction: 2 ATP = 3',3'-c-di-AMP + 2 diphosphate.
Identifier: GO:0106408
Synonyms: cyclic-di-AMP synthase
Parent terms: is a nucleotidyltransferase activity
